# Polycystic ovarian syndrome

Organism: Homo sapiens
Source: miEAA, MNDR precursor

microRNAs (8):
- hsa-mir-27b
- hsa-mir-21
- hsa-mir-155
- hsa-mir-32
- hsa-mir-93
- hsa-mir-9-1
- hsa-mir-34c
- hsa-mir-18b
